mantle cell lymphoma
Danio rerio, Alliance of Genome Resources disease annotations

A B-cell lymphocytic neoplasm due to CD5 positive antigen-naive pregerminal center B-cell within the mantle zone that surrounds normal germinal center follicles.

Identifier: DOID:0050746
Synonyms: Centrocytic Small-Cell Lymphoma; centrocytic small-cell lymphomas; Diffuse Lymphocytic Lymphoma, Poorly Differentiated; Lymphoma, Lymphocytic, Diffuse, Intermediate Differentiated; Lymphoma, Lymphocytic, Intermediate; Mantle-Cell Lymphomas
Parent terms: is a B-cell lymphoma
Evidence codes: IEA electronic annotation

Associated genes (8):
- btk (Bruton tyrosine kinase): implicated via orthology, IEA based on BTK (Hsa)
- ccdc50a (coiled-coil domain containing 50a): implicated via orthology, IEA based on CCDC50 (Hsa)
- ccdc50b (coiled-coil domain containing 50b): implicated via orthology, IEA based on CCDC50 (Hsa)
- ccnd1 (cyclin D1): marker via orthology, IEA based on CCND1 (Hsa)
- ccnd2a (cyclin D2, a): implicated via orthology, IEA based on Ccnd2 (Mmu)
- ccnd2b (cyclin D2, b): implicated via orthology, IEA based on Ccnd2 (Mmu)
- cd79b (CD79b molecule, immunoglobulin-associated beta): marker via orthology, IEA based on CD79B (Hsa)
- tnfrsfa (tumor necrosis factor receptor superfamily, member a): implicated via orthology, IEA based on TNFRSF10A (Hsa)
